# Immunoglobulin Mediated Immune Response (GO:0016064)

Organism: Homo sapiens
Source: Enrichr library GO Biological Process 2026
Set type: genes annotated to a Gene Ontology biological process
Resource: http://www.geneontology.org/

Genes (22):
- FCRLB (Fc receptor like B)
- CD81 (CD81 molecule)
- IGLL1 (immunoglobulin lambda like polypeptide 1)
- IGLL5 (immunoglobulin lambda like polypeptide 5)
- LOC102723407 (immunoglobulin heavy variable 4-38-2-like)
- LOC102724971 (putative V-set and immunoglobulin domain-containing-like protein IGHV4OR15-8)
- CSF2RB (colony stimulating factor 2 receptor subunit beta)
- FCER1G (Fc epsilon receptor Ig)
- IL21 (interleukin 21)
- FCER1A (Fc epsilon receptor Ia)
- TLR8 (toll like receptor 8)
- IL2RB (interleukin 2 receptor subunit beta)
- IL21R (interleukin 21 receptor)
- CD19 (CD19 molecule)
- CARD9 (caspase recruitment domain family member 9)
- ZP3 (zona pellucida glycoprotein 3)
- IL9R (interleukin 9 receptor)
- FCGR2B (Fc gamma receptor IIb)
- FCMR (Fc mu receptor)
- IL2RG (interleukin 2 receptor subunit gamma)
- CD74 (CD74 molecule)
- CD27 (CD27 molecule)
